renal tuberculosis
Xenopus tropicalis, Alliance of Genome Resources disease annotations

An urogenital tuberculosis that results in formation of granulomas located in kidney.

Identifier: DOID:9733
Synonyms: Renal Tuberculoses; tuberculosis of kidney
Parent terms: is a urogenital tuberculosis; is a kidney disease
Evidence codes: IEA electronic annotation

Associated genes (2):
- il4r (interleukin 4 receptor): implicated via orthology, IEA based on IL4R (Hsa)
- LOC105948365 (uncharacterized LOC105948365): implicated via orthology, IEA based on IL4R (Hsa)
